Organism: Caenorhabditis elegans
Source: WormBase phenotype annotations

Genes whose perturbation gives this phenotype (3):
- blmp-1 (B lymphocyte-induced maturation protein 1 homolog): (allele) WBPaper00045431
- F47F6.11 (ncRNA): (allele) WBPaper00028283
- lin-42 (PAS domain-containing protein;Period protein homolog lin-42): (allele) WBPaper00028283; (RNAi) WBPaper00028283; (RNAi) WBPaper00029151

Phenotype: distal tip cell migration precocious
DTCs migrate at an earlier stage of development, compared to control.
Identifier: WBPhenotype:0001494
Parent terms: is a distal tip cell migration variant; is a precocious heterochronic variations
